cerebral artery
Mus musculus, Alliance of Genome Resources curated wild-type expression

Identifier: EMAPA:18613
Parent terms: is a artery
Child terms with annotated genes: middle cerebral artery (1)
Aspect: anatomical structure

Genes expressed here (1):
- Nrp1 (neuropilin 1): (TS20, immunohistochemistry) PMID:10409677

Further genes annotated to more specific terms (1):
Pald1
